Gene list: Cholinergic synapse
Species: Homo sapiens
Database: Enrichr library Jensen COMPARTMENTS
Set type: proteins located in a subcellular compartment
Resource: http://compartments.jensenlab.org/

Genes (107):
- ACHE (acetylcholinesterase (Yt blood group))
- ACOT7 (acyl-CoA thioesterase 7)
- ADAMTSL1 (ADAMTS like 1)
- ADAMTSL3 (ADAMTS like 3)
- AGRN (agrin)
- BCHE (butyrylcholinesterase)
- BTC (betacellulin)
- CA5A (carbonic anhydrase 5A)
- CAV2 (caveolin 2)
- CBX8 (chromobox 8)
- CHAT (choline O-acetyltransferase)
- CHRM3 (cholinergic receptor muscarinic 3)
- CHRM5 (cholinergic receptor muscarinic 5)
- CHRNA10 (cholinergic receptor nicotinic alpha 10 subunit)
- CHRNA4 (cholinergic receptor nicotinic alpha 4 subunit)
- CHRNA9 (cholinergic receptor nicotinic alpha 9 subunit)
- CNOT3 (CCR4-NOT transcription complex subunit 3)
- COLQ (collagen like tail subunit of asymmetric acetylcholinesterase)
- CRHR2 (corticotropin releasing hormone receptor 2)
- CZIB (CXXC motif containing zinc binding protein)
- DLG2 (discs large MAGUK scaffold protein 2)
- DLG4 (discs large MAGUK scaffold protein 4)
- DLGAP1 (DLG associated protein 1)
- DLGAP3 (DLG associated protein 3)
- DMD (dystrophin)
- DRP2 (dystrophin related protein 2)
- DVL2 (dishevelled segment polarity protein 2)
- EGR3 (early growth response 3)
- EHD1 (EH domain containing 1)
- EHD2 (EH domain containing 2)
- EHD3 (EH domain containing 3)
- EHD4 (EH domain containing 4)
- GABRA1 (gamma-aminobutyric acid type A receptor subunit alpha1)
- GALR2 (galanin receptor 2)
- GPA33 (glycoprotein A33)
- GPSM3 (G protein signaling modulator 3)
- GRIA3 (glutamate ionotropic receptor AMPA type subunit 3)
- GUK1 (guanylate kinase 1)
- HLA-E (major histocompatibility complex, class I, E)
- IER2 (immediate early response 2)
- KANTR (KANTR integral membrane protein)
- KCNE2 (potassium voltage-gated channel subfamily E regulatory subunit 2)
- KIF23 (kinesin family member 23)
- LGALS4 (galectin 4)
- MARCHF7 (membrane associated ring-CH-type finger 7)
- MCM3 (minichromosome maintenance complex component 3)
- MCM5 (minichromosome maintenance complex component 5)
- MLN (motilin)
- MPZ (myelin protein zero)
- MSX1 (msh homeobox 1)
- MUSK (muscle associated receptor tyrosine kinase)
- MYLK (myosin light chain kinase)
- NGF (nerve growth factor)
- NLGN2 (neuroligin 2)
- NPS (neuropeptide S)
- NRG1 (neuregulin 1)
- NRL (neural retina leucine zipper)
- NT5E (5'-nucleotidase ecto)
- NTPCR (nucleoside-triphosphatase, cancer-related)
- NTRK1 (neurotrophic receptor tyrosine kinase 1)
- OARD1 (O-acyl-ADP-ribose deacylase 1)
- OPRM1 (opioid receptor mu 1)
- OTX2 (orthodenticle homeobox 2)
- PDYN (prodynorphin)
- PITX2 (paired like homeodomain 2)
- POMC (proopiomelanocortin)
- POU4F3 (POU class 4 homeobox 3)
- PRIMA1 (proline rich membrane anchor 1)
- RAB13 (RAB13, member RAS oncogene family)
- RBM39 (RNA binding motif protein 39)
- REG1A (regenerating family member 1 alpha)
- RPH3A (rabphilin 3A)
- SACS (sacsin molecular chaperone)
- SCGN (secretagogin, EF-hand calcium binding protein)
- SCN10A (sodium voltage-gated channel alpha subunit 10)
- SLC10A4 (solute carrier family 10 member 4)
- SLC17A6 (solute carrier family 17 member 6)
- SLC17A7 (solute carrier family 17 member 7)
- SLC17A8 (solute carrier family 17 member 8)
- SLC17A9 (solute carrier family 17 member 9)
- SLC18A3 (solute carrier family 18 member A3)
- SLC32A1 (solute carrier family 32 member 1)
- SLC5A7 (solute carrier family 5 member 7)
- SRSF6 (serine and arginine rich splicing factor 6)
- SSTR1 (somatostatin receptor 1)
- SSTR3 (somatostatin receptor 3)
- STX1B (syntaxin 1B)
- SYNE2 (spectrin repeat containing nuclear envelope protein 2)
- SYP (synaptophysin)
- SYT2 (synaptotagmin 2)
- TAC1 (tachykinin precursor 1)
- TCHP (trichoplein keratin filament binding)
- TRIB1 (tribbles pseudokinase 1)
- TSN (translin)
- UHMK1 (U2AF homology motif kinase 1)
- UNC13A (unc-13 homolog A)
- UTRN (utrophin)
- VAPA (VAMP associated protein A)
- VPS13A (vacuolar protein sorting 13 homolog A)
- WNT10B (Wnt family member 10B)
- WNT11 (Wnt family member 11)
- WNT16 (Wnt family member 16)
- WNT9A (Wnt family member 9A)
- WNT9B (Wnt family member 9B)
- XK (X-linked Kx blood group antigen, Kell and VPS13A binding protein)
- ZIC3 (Zic family zinc finger 3)
- ZNF106 (zinc finger protein 106)
